Organism: Homo sapiens
Source: DoRothEA, low-confidence levels D and E
Confidence scale: A (highest, curated) to E (lowest, predicted from motifs or co-expression)

Confidence E, positive mode of regulation (403):
UTP14C, GALK2, EHHADH, TMEM184C, ZNF619, POGK, NDC1, CNOT10, API5, ZNF776, VTA1, SLC30A6, GTF2H1, CHTOP, CKAP5, C6orf62, COPB1, THAP1, MED17, DCAF10, EXOSC3, MED20, TM2D2, NAT1, NEK4,
RNASEL, YIPF5, TSN, MTREX, FBXO5, AP5M1, BLZF1, LYRM2, LACC1, MTNAP1, GID4, C3orf38, LYSMD3, TVP23B, ZNF816, ZSCAN29, AGGF1, STT3A, HACD3, ASCC3, TFAM, RNF2, RIMOC1, OCIAD1, PIGM,
DCAF7, ARL6IP6, ACBD5, RALA, TTI2, KLHDC10, SOCS6, RBM18, SLC25A51, TOPBP1, SLC35A5, TMEM260, GATC, RBBP5, WDR89, BBS10, HACD2, LIN9, SGO2, PRPF38A, HEATR5A, ZHX1, ZNF570, DR1, MRPL19,
UHMK1, CNEP1R1, GDI2, LIG4, APPBP2, MIOS, STAMBP, ERCC4, SLC67A2, PRRC1, TMPO, POLR2D, ZNF569, DNAJC16, CRNKL1, SLC25A43, ERLIN1, ZNF485, MRPS30, PSMD10, GUF1, PIGF, MED1, COMMD8, ERI2,
BPNT1, HNRNPF, SNRNP48, MZT1, PUS7L, ZNF830, THNSL1, DCLRE1A, TPRKB, TNPO3, COPS5, MRPS31, NOL11, PAFAH2, ATP2C1, HUS1, KBTBD6, ZW10, STAM2, SUCLA2, MOB1A, ZNF225, SUCO, KLHL12, C21orf91,
BORA, AP3M1, ZNF616, ZNF420, CETN3, ZNF845, ZBTB33, UBXN2B, ZNF260, ZNF681, RBM22, SFXN1, MTMR9, LMBRD2, CENPQ, C10orf88, FAM114A2, TIPRL, CASP8AP2, GPATCH11, MIS12, GTF2E1, SNAPC3, LRRC57, PLPBP,
ABITRAM, UGGT1, SLC33A1, WDCP, CTR9, RNF6, BTBD10, SHQ1, AASDH, DCK, PAXIP1, PHF6, CNIH4, ZCCHC10, ZNF429, PHKB, ZNF184, AKAP10, NCOR1, JKAMP, ZNF550, NFXL1, HDHD2, GOPC, MIS18BP1,
ZNF24, GLE1, ZNF234, ATF1, ZNF879, CEPT1, NSUN3, SAMD9, TMEM170A, GXYLT1, CCDC90B, GFM2, MFAP1, NCOA6, SPTY2D1, METTL2A, TCAIM, FPGT, CEP152, SLC30A5, LINS1, RPE, NKAPD1, ATP6V1A, TASOR,
UMPS, AASDHPPT, PRORP, TOR1B, POLH, PDCD6IP, PARG, SSR1, MED7, SLC39A9, PEX13, FERRY3, TBCCD1, APOOL, SPAST, MTX2, FASTKD3, ZNF557, MINPP1, MMACHC, ORC5, ESF1, FAM120A, IFNAR1, VHL,
ATG5, LDAH, GMCL1, CHM, RMI1, JRKL, DNAAF2, CMTR2, CHMP5, ZNF823, MRPL42, SIKE1, ZSWIM3, ZNF561, RP2, RESF1, EYA3, PDS5A, SLC25A40, COA6, ARFIP1, CLCN3, ZNF329, ZNF572, LRIF1,
DUSP11, CEP104, ALG10, NFYA, ASB7, ZNF701, MMAA, CAAP1, ZKSCAN5, IRF2, ZBTB35, HARBI1, CYB5B, DCUN1D1, MANEA, KLHL9, KLHL8, ZNF486, LZIC, ZNF41, MRPL50, MTERF1, ZNF623, SLC25A24, RAB14,
ZNF180, TRIP11, MPLKIP, CEP135, TAF5, APTX, HOMEZ, RPP40, LAMTOR3, SP1, CRAMP1, CSE1L, NXT2, ZCCHC9, KRCC1, CCDC43, IMPA1, METTL6, VCF1, SMARCAD1, COG3, PGBD2, GTPBP8, FSAF1, ZNF468,
EIF2A, ARMC1, C6orf120, ZC3H15, COMMD2, TUBGCP4, UGDH, FANCF, DCPH1, ZNF562, MRPS22, TRIP4, MFAP3, RIOK2, BET1, COG6, SMIM15, EDEM3, ZNF320, TCEANC2, PNPO, QTRT2, MRFAP1L1, METTL4, SPTLC2,
CNOT6, TRMT10A, PHACTR4, UTP6, GIN1, SFR1, CDC23, INIP, AFTPH, MSH2, TRUB1, TMEM68, FCF1, ESCO1, CSNK1G1, GPBP1L1, XPO1, DCAF12, ALG2, PDCL, METTL13, SACM1L, UTP25, NOL8, ZNF197,
RCHY1, PRR14L, PWWP2A, ACTL6A, USO1, MTF1, TEFM, IDE, ZBED8L, ACTR6, KNOP1, ZNF45, MRPL35, GABPA, TGDS, UEVLD, RTCA, SNX6, HPS3, ZNF780A, TXNDC9, XIAP, ANKRD17, CTCF, UBXN4,
BIRC2, FBXO45, QNG1, YARS2, MAT2B, SMC4, MSANTD4, ZNF200, GON7, GOLPH3L, ZNF480, INTS7, IFIH1, ATG4C, HDAC2, COQ5, NCBP1, SMG7, RAE1, ZNF2, NMNAT1, KIF2A, ZNF813, WIPF2, GTF2A1,
UPF2, RXYLT1, CSNK2A1

Transcription factor: ZNF28 (zinc finger protein 28)
